ALBUMIN
Homo sapiens, DGIdb

Targets (15):
- CD58 (CD58 molecule): NCI
- CYP2D6 (cytochrome P450 family 2 subfamily D member 6 (gene/pseudogene)): NCI
- DBP (D-box binding PAR bZIP transcription factor): NCI
- GRP (gastrin releasing peptide): NCI
- H2AC25 (H2A clustered histone 25): NCI
- HNF4A (hepatocyte nuclear factor 4 alpha): NCI
- LTA4H (leukotriene A4 hydrolase): NCI
- MDH2 (malate dehydrogenase 2): NCI
- MTHFR (methylenetetrahydrofolate reductase): NCI
- PIK3CG (phosphatidylinositol-4,5-bisphosphate 3-kinase catalytic subunit gamma): NCI
- SFTPA1 (surfactant protein A1): NCI
- SLC9A3 (solute carrier family 9 member A3): NCI
- STAB2 (stabilin 2): NCI
- TAT (tyrosine aminotransferase): NCI
- THRSP (thyroid hormone responsive): NCI
